cell migration in diencephalon
Canis lupus familiaris, Gene Ontology annotations

The orderly movement of a cell that will reside in the diencephalon.

Identifier: GO:0061381
Parent terms: is a forebrain cell migration; part of diencephalon development
Aspect: biological process
Evidence codes: IEA electronic annotation

Genes annotated directly (1):
- FOXB1 (forkhead box B1): involved in, IEA
